GO0045921 positive regulation of exocytosis
Mus musculus, miEAA, miRWalk GO mature

microRNAs (8):
- mmu-miR-136-5p
- mmu-miR-17-5p
- mmu-miR-181a-5p
- mmu-miR-362-5p
- mmu-miR-425-5p
- mmu-miR-541-5p
- mmu-miR-7b-5p
- mmu-miR-9-5p
